# [acyl-carrier-protein] S-acetyltransferase activity

Organism: Aspergillus nidulans FGSC A4
Source: Gene Ontology annotations
Aspect: molecular function
Evidence codes: IEA electronic annotation; ISS sequence or structural similarity

Catalysis of the reaction: acetyl-CoA + [acyl-carrier protein] = CoA + acetyl-[acyl-carrier protein].

Genes annotated directly (4):
- ANIA_07873 (tetrafunctional fatty acid synthase subunit atnM): enables, IEA; ISS
- stcK: enables, IEA; ISS
- pkiC: enables, IEA; ISS
- ANIA_09408 (tetrafunctional fatty acid synthase subunit FAS1): enables, IEA

Identifier: GO:0004313
Synonyms: [acyl-carrier protein] S-acetyltransferase activity; ACP S-acetyltransferase activity
Parent terms: is a S-acetyltransferase activity
